Set: KMRC20
Species: Homo sapiens
Database: Harmonizome dataset DepMap CRISPR Gene Dependency
Description: cell line derived from kidney (Cancer Cell Line Encyclopedia)
Link: https://depmap.org/portal/cell_line/ACH-000250
Set type: cell line
Association: gene-cell line associations by sensitivity of cell line to gene knockdown
Measurement: relative cell proliferation

Genes (236):
PPP2R5D SLC4A2 NEK6 MYBL1 HMMR SLC12A9 SCP2 NEK9 PEX3 SLC38A1 RELB VAC14 LPA SNRK PEX26 ABCD1 PEX5 PEX10 BARHL1 STEAP3 HSD17B4 TSPEAR PEX19 WIPI2 TRIP11
KIFC1 LPAR1 RHOXF2B PRDX1 PEX13 TM9SF3 GALNT13 ZSWIM8 FIG4 IFI27L1 SEL1L ACOX1 INIP LRAT DYNC1LI2 BCL10 TRABD PAX8 SPRING1 ZBTB46 KPNA6 CNOT10 PAPOLA SMTN SLC34A3
SURF4 PTP4A3 EML4 LTBR MELK CDH2 SLC52A2 MTCL2 GGT6 VIPR2 SPATC1 PEX2 EIPR1 MROH1 FAM193A CARD9 DCAF15 DDR1 PEX12 ZNF10 PEX6 LRRC26 RTN4 RAB1A PEX14
PDK2 EOLA1 FLOT1 PINX1 ATMIN ERICH5 VENTX HNRNPF CARD10 TGM3 AMFR HSP90AB1 SH3BP4 RTP2 POLE4 OR2B11 PPP1CC SLC4A4 SUCO TUBB2A PHF13 NOXA1 AMBRA1 EMC10 FLAD1
CHUK COL1A1 ACAA1 SP1 PIAS1 HNF1B ARHGEF35 GGNBP2 ZNF783 FADD PRRT3 TPCN1 SOCS3 MBOAT4 SSH3 ACTR3B ECPAS KCTD14 BCAP31 KRTAP9-9 TRIP6 EML3 MTF1 P2RX2 ENOX2
CCL17 TMUB2 BRICD5 RAB18 NEMF IFT140 C1QTNF2 DGAT1 TGIF1 EPB41L2 CATSPERQ TIAL1 MTMR9 PRRT4 AOC1 FARP1 KMT2E RTN4RL1 TP53TG5 DSCC1 SLC7A1 PKIB HEATR6 ZNF526 LTN1
FOXJ3 ANAPC13 TRPV6 TCTN1 TNK2 DOK3 CEP170 POLE3 GIMAP8 LCE1B ARSL BACH1 RNF223 UBE2G2 PARVG YDJC SLC26A11 SLTM TRIM42 MED25 FZR1 TRPC6 IGHMBP2 AQP12B CHTF18
PRKCI CD2BP2 IL32 PGM3 HHATL HDAC8 LCMT1 PSME1 TICAM2 FGF21 PLAC8 VPS53 TRIP13 ARID4A NCLN UGP2 DPH1 USP21 PIGQ CCDC47 PPP2R5E GIPC1 OR51E2 GET4 COG6
HCN2 CNN2 PIEZO1 SLC4A9 AGPAT3 SOS2 SREK1 BEND4 IMPDH1 FAM193B PHACTR4 ZNF226 ACO1 DAXX MEX3C OR2B2 ADAT2 CNOT4 TUBB4A ATL3 SLC20A2 RIPK3 SCRN2 LOC391003 CUL7
ODR4 CHSY1 SFTA2 ZNF35 JMJD6 SLC7A5 C16orf86 TMEM41A PGP ZBTB2 SLC6A1
